Organism: Homo sapiens
Source: Harmonizome
Gene-disease associations sourced from curated repositories, GWAS catalogues, animal models and the scientific literature

## Gigantiform Cementoma, Familial
Genes: ANO5

## Metaphyseal Enchondromatosis
Genes: COL2A1

## Angular Cheilitis
Genes: CAST

## Vogt-Koyanagi-Harada Like Syndrome
Genes: BRAF, HLA-DRB1, MAP2K7, RBM45

## Poison Ivy Dermatitis
Genes: CD1A

## Enteric Campylobacteriosis
Genes: CDT1, IL10, MSH3, SPINK1, SUMF2

## Asparagine Synthetase Deficiency
Genes: ASNS

## Spinal Muscular Atrophies Of Childhood
Genes: DYNC1H1, NAIP, SCO2, SMN1, SMN2, UBA1

## Dermatopathic Lymphadenitis
Genes: CCND1, CD19, CD1A, CD83, ICAM3, SEMA6A

## Angiosarcoma Of The Breast
Genes: MITF, SMUG1

## Tic Disorders, Vocal
Genes: DRD4, SLC6A3

## Generalized Social Phobia
Genes: SLC6A4

## Fowler Syndrome
Genes: FLVCR1, FLVCR2

## Developmental Arithmetic Disorder
Genes: APP, TERT

## Minor Salivary Gland Adenocarcinoma
Genes: PRKD1

## Infantile Cataract
Genes: CRYGS, DNMBP, GLS, LONP1, NHS

## Chronic Lymphocytic Meningitis
Genes: CIITA, RFX5, RFXANK, RFXAP

## Acute Bronchitis And Bronchiolitis
Genes: CFTR

## Internal Carotid Artery Thrombosis
Genes: ITGA2B, ITGB3, KLKB1, SERPIND1

## Kyphomelic Dysplasia
Genes: PLOD2, SOX9

## Congenital Subaortic Stenosis
Genes: KMT2A, TXN

## Chromosome 15Q13.3 Microdeletion Syndrome
Genes: CHRNA7, KLF13, OTUD7A

## Corn Of Toe
Genes: ACCS, ACSS2, KLK3, PLA2G15

## Palmoplantar Hyperkeratosis And True Hermaphroditism
Genes: RSPO1

## Malignant Epithelial Tumor Of Ovary
Genes: MUC16, TP53

## Craniopharyngioma, Child
Genes: BRAF, CTNNB1

## Complex Atypical Endometrial Hyperplasia
Genes: ARID1A, HAND2

## Nontraumatic Subarachnoid Hemorrhage, Unspecified
Genes: APOE, NPY, ZMYM2

## Central Topographic Island
Genes: TULP1

## Apolipoprotein C-Ii Deficiency (Disorder)
Genes: APOC2, LPL


Collection: DisGeNET Gene-Disease Associations
